Set: mir148b
Organism: Homo sapiens
Source: Harmonizome dataset GeneRIF Biological Term Annotations
Set type: biological term
Association: gene-biological term associations from literature-supported statements describing functions of genes
Measurement: association by literature curation

Genes (8):
- NRAS (NRAS proto-oncogene, GTPase)
- ITGA5 (integrin subunit alpha 5)
- MIR148B (microRNA 148b)
- MIR214 (microRNA 214)
- PIK3CA (phosphatidylinositol-4,5-bisphosphate 3-kinase catalytic subunit alpha)
- PRKAA1 (protein kinase AMP-activated catalytic subunit alpha 1)
- CSF1 (colony stimulating factor 1)
- ROCK1 (Rho associated coiled-coil containing protein kinase 1)
